# DEPDC1-AS1

Organism: Homo sapiens
Source: Enrichr library lncHUB lncRNA Co-Expression
Set type: genes whose expression correlates most with the named gene across public RNA-seq samples
Resource: https://amp.pharm.mssm.edu/lnchub/

Genes (100):
PLK1 FBXO5 SLBP PTTG1 PLK4 CKS1B LRR1 MAGOH CDC20 CDCA8 PBK BUB1 ASF1B CENPU CENPL RUMY2 NEK2 TRIM59 BIRC5 NUF2 OIP5 SGO1 GTSE1 SGO2 C5orf34
CEP55 RNASEH2A CDK1 LIN9 MND1 UBE2S KIF23 TTK KIF2C CCNB1 TROAP KIF4A POLE3 RUMY1 MELK KPNA2 PPIH CDCA4 SPC24 MTFR2 RACGAP1 PRC1 UBE2T SHCBP1 MAD2L1
DDIAS RUMY4 VRK1 POC1A DEPDC1 PCLAF AURKB RAD54L HMMR CCNB2 DLGAP5 AURKA ZWINT KIF20A NDC80 CKAP2L CENPA CDKN2A POLA2 KIF11 KIFC1 UBE2C SPC25 ORC6 SPDL1
PSMB2 CHEK1 CDKN3 NUSAP1 CKS2 RRM2 SKA1 POLE2 CCNA2 TOMM5 RUMY3 CDCA5 NCAPG TPX2 CDC25C NCAPH H2AX TK1 TRAIP H2AZ1 RFC4 MRPL3 KIF18A KNSTRN ZWILCH
